UBL5 (Homo sapiens): relations recorded in curated interaction databases

UBL5 interacts with ATL3 (BioGRID) [PMID 35271311]; AURKA (BioGRID) [PMID 32989298]; BCAR1 (BioGRID) [PMID 33001583]; BEND7 (IntAct/BioGRID) [PMID 32296183]; BIN3 (IntAct/BioGRID) [PMID 32296183]; BMI1 (BioGRID) [PMID 24457600]; C1QTNF1 (IntAct/BioGRID) [PMID 32296183]; CAB39 (BioGRID) [PMID 26344197]; CCDC196 (IntAct/BioGRID) [PMID 32296183]; CCDC28B (IntAct/BioGRID) [PMID 32296183]; CCNF (BioGRID) [PMID 33729478]; CERCAM (IntAct/BioGRID) [PMID 32296183]; CLK1 (BioGRID/HPRD) [PMID 12705895]; CLK2 (BioGRID) [PMID 12705895]; CLK4 (IntAct/BioGRID/HPRD) [PMID 12705895, 12824502]; COIL (BioGRID) [PMID 23726919]; CRKL (IntAct/BioGRID) [PMID 26496610]; CTAG1A (IntAct/BioGRID) [PMID 32296183]; CTAG1B (IntAct/BioGRID) [PMID 32296183]; DDX39B (BioGRID) [PMID 35271311]; DMRTB1 (BioGRID) [PMID 34133714]; EFTUD2 (IntAct) [PMID 25092792]; FAM50B (IntAct/BioGRID) [PMID 32296183]; FANCI (BioGRID) [PMID 25862789]; GCSAML (IntAct/BioGRID) [PMID 32296183].
UBL5 interacts with HESX1 (IntAct/BioGRID) [PMID 32296183]; HID1 (IntAct/BioGRID) [PMID 32296183]; HMGXB4 (IntAct/BioGRID) [PMID 32296183]; HOXA1 (IntAct/BioGRID) [PMID 32296183]; HSPB2 (BioGRID) [PMID 12705895]; ITGA4 (BioGRID) [PMID 22623428]; KRTAP10-8 (IntAct/BioGRID) [PMID 32296183]; KRTAP13-3 (IntAct/BioGRID) [PMID 32296183]; LAP3 (BioGRID) [PMID 35831314]; LARS2 (BioGRID) [PMID 35831314]; LENG1 (IntAct/BioGRID) [PMID 32296183]; LMAN1 (BioGRID) [PMID 21614000]; MAX (BIND) [PMID 12808131]; MBD3L1 (IntAct/BioGRID) [PMID 32296183]; MFAP1 (IntAct) [PMID 25092792]; MYC (BioGRID) [PMID 35013218]; MYCN (BioGRID) [PMID 35013218]; NCOA5 (BioGRID) [PMID 32296183]; NFYA (IntAct/BioGRID) [PMID 32296183]; NME4 (IntAct/BioGRID) [PMID 32296183]; NR2C2 (BioGRID) [PMID 30463901]; NRIP3 (IntAct/BioGRID) [PMID 32296183]; NUP43 (BioGRID) [PMID 32344865]; PAX4 (BioGRID) [PMID 32296183]; PCBP1 (BioGRID) [PMID 27684187].
UBL5 interacts with PHACTR3 (IntAct/BioGRID) [PMID 32296183]; PINX1 (IntAct/BioGRID) [PMID 32296183]; PLEKHA4 (BioGRID) [PMID 31091453]; PQBP1 (IntAct) [PMID 25092792]; PRMT8 (IntAct/BioGRID) [PMID 32296183]; PRPF38A (IntAct) [PMID 25092792]; PRPF8 (IntAct) [PMID 25092792]; PSME2 (IntAct/BioGRID) [PMID 32296183]; RBM39 (BioGRID) [PMID 35271311]; RIGI (BioGRID) [PMID 32513696]; SART1 (BIND/IntAct/BioGRID) [PMID 15620657, 21614000, 22365833, 23726919, 24872507, 25092792 and 1 more]; SEPTIN2 (IntAct/BioGRID) [PMID 32296183]; SERTAD3 (IntAct/BioGRID) [PMID 32296183]; SF1 (IntAct/BioGRID) [PMID 32296183]; SMCP (IntAct/BioGRID) [PMID 32296183]; SNRPD1 (IntAct) [PMID 25092792]; SNRPD3 (IntAct) [PMID 25092792]; SPANXB1 (IntAct/BioGRID) [PMID 32296183]; SPATC1L (IntAct/BioGRID) [PMID 32296183]; TAF1 (BIND) [PMID 12808131]; TEX35 (IntAct/BioGRID) [PMID 32296183]; THAP3 (IntAct/BioGRID) [PMID 32296183]; TIMM17A (HPRD) [PMID 15620657]; TLE5 (IntAct/BioGRID) [PMID 32296183]; TRIM27 (BioGRID) [PMID 21516116].
UBL5 interacts with TRIM39 (IntAct/BioGRID) [PMID 32296183]; TXN (BioGRID) [PMID 22939629]; U2AF2 (BioGRID) [PMID 35271311]; UBE2N (BioGRID) [PMID 26344197]; VCAM1 (IntAct) [PMID 22623428]; WASHC1 (BioGRID) [PMID 32296183]; WBP11 (IntAct) [PMID 25092792]; WDR83 (IntAct/BioGRID) [PMID 22365833]; ZC3H18 (BioGRID) [PMID 29298432]; ZFP41 (IntAct/BioGRID) [PMID 32296183]; ZNF124 (IntAct/BioGRID) [PMID 32296183]; ZNF618 (IntAct/BioGRID) [PMID 32296183]; ZRANB1 (BioGRID) [PMID 35944360].